nuclear membrane reassembly
Danio rerio, Gene Ontology annotations

The reformation of the nuclear membranes following their breakdown in the context of a normal process.

Identifier: GO:0031468
Parent terms: is a membrane assembly; is a nuclear membrane organization
Child terms with annotated genes: mitotic nuclear membrane reassembly (4)
Aspect: biological process
Evidence codes: IBA biological aspect of ancestor; ISS sequence or structural similarity

Genes annotated directly (7):
- chmp5b (charged multivesicular body protein 5b): involved in, IBA
- chmp4bb (charged multivesicular body protein 4Bb): involved in, IBA
- chmp7 (charged multivesicular body protein 7): involved in, ISS; IBA
- chmp4ba (charged multivesicular body protein 4Ba): involved in, ISS; IBA
- chmp2a (charged multivesicular body protein 2A): involved in, ISS
- spast (spastin): involved in, ISS
- chmp6b (charged multivesicular body protein 6b): involved in, IBA

Further genes annotated to more specific terms (4):
- reep3b (receptor accessory protein 3b)
- bmb (brambleberry)
- banf1 (barrier to autointegration nuclear assembly factor 1)
- tmpoa (thymopoietin a)
